Organism: Homo sapiens
Source: Enrichr library Rummagene kinases
Set type: gene sets mined from supplementary tables of open-access papers
Resource: https://rummagene.com/

Genes (29):
PRDM1 TOP2A PIK3R1 NBN DDR2 SMAD2 SLC3A2 PALLD PBRM1 SOS1 PREX2 PTCH1 POLD1 RECQL4 TP53 EPAS1 APC GSTT1 ERCC4 THADA ARID2 GATA6 RAF1 KMT2B RET
DNMT3A MSH6 GRIN2A NRAS

Set: PMC9685809-DataSheet 2.pdf-16-BUB1B BUB1B
Study: PMC9685809
